microRNA set: Alopecia
Species: Homo sapiens
Database: miEAA, HMDD precursor

microRNAs (9):
hsa-mir-106a, hsa-mir-106b, hsa-mir-125b-1, hsa-mir-125b-2, hsa-mir-203a, hsa-mir-221, hsa-mir-410, hsa-mir-575, hsa-mir-602
